# kawasaki disease

Organism: Homo sapiens
Source: Harmonizome dataset GAD Gene-Disease Associations
Set type: disease
Association: gene-disease associations curated from genetic association studies
Measurement: genetic association by data aggregation from genome-wide association and other genetic association studies

A lymphadenitis characterized by swelling of cervical lymph nodes in infants and young children and inflammation of medium-sized blood vessels located_in body, has_symptom fever, has_symptom congestion of ocular conjunctivae, has_symptom reddening of lips, has_symptom reddening of oral cavity, has_symptom protuberance of tongue papillae and has_symptom edema of extremities. (Human Disease Ontology, DOID_13378)

Genes (19):
- BTNL2 (butyrophilin like 2)
- CD14 (CD14 molecule)
- CD40 (CD40 molecule)
- FCGR2A (Fc gamma receptor IIa)
- FCGR3A (Fc gamma receptor IIIa)
- FCGR3B (Fc gamma receptor IIIb)
- IL10 (interleukin 10)
- IL1B (interleukin 1 beta)
- IL1RN (interleukin 1 receptor antagonist)
- IL4 (interleukin 4)
- IL6 (interleukin 6)
- KDR (kinase insert domain receptor)
- MBL2 (mannose binding lectin 2)
- NAALADL2 (N-acetylated alpha-linked acidic dipeptidase like 2)
- TNF (tumor necrosis factor)
- TPH2 (tryptophan hydroxylase 2)
- UGT1A9 (UDP glucuronosyltransferase family 1 member A9)
- VEGFA (vascular endothelial growth factor A)
- ZFHX3 (zinc finger homeobox 3)
